Organism: Homo sapiens
Source: Alliance of Genome Resources disease annotations
Evidence codes: IAGP association of genotype and phenotype

Associated genes (1):
- AGER (advanced glycosylation end-product specific receptor): implicated, IAGP PMID:11457670

Shown not to apply (1):
- AGER : not implicated, IAGP PMID:11457670

Further genes annotated to more specific terms (112):
- PLCG2 (phospholipase C gamma 2)
- IRF8 (interferon regulatory factor 8)
- IL21R (interleukin 21 receptor)
- GFRA1 (GDNF family receptor alpha 1)
- IL4 (interleukin 4)
- STAT3 (signal transducer and activator of transcription 3)
- CRP (C-reactive protein)
- CLU (clusterin)
- FGF2 (fibroblast growth factor 2)
- ANGPT1 (angiopoietin 1)
- NLRP12 (NLR family pyrin domain containing 12)
- XPNPEP2 (X-prolyl aminopeptidase 2)
- BDNF (brain derived neurotrophic factor)
- IFNG (interferon gamma)
- SERPINE1 (serpin family E member 1)
- PROZ (protein Z, vitamin K dependent plasma glycoprotein)
- VIM (vimentin)
- LTC4S (leukotriene C4 synthase)
- SOD2 (superoxide dismutase 2)
- JAG1 (jagged canonical Notch ligand 1)
- NAT2 (N-acetyltransferase 2)
- SERPING1 (serpin family G member 1)
- VWF (von Willebrand factor)
- ABCB1 (ATP binding cassette subfamily B member 1)
- ACE (angiotensin I converting enzyme)
- ITGAM (integrin subunit alpha M)
- CCR3 (C-C motif chemokine receptor 3)
- ADIPOQ (adiponectin, C1Q and collagen domain containing)
- CTLA4 (cytotoxic T-lymphocyte associated protein 4)
- IL1B (interleukin 1 beta)
- HSPA1L (heat shock protein family A (Hsp70) member 1 like)
- MIR155 (microRNA 155)
- HLA-DRB1 (major histocompatibility complex, class II, DR beta 1)
- IL18 (interleukin 18)
- F2 (coagulation factor II, thrombin)
- HLA-A (major histocompatibility complex, class I, A)
- TLR2 (toll like receptor 2)
- CHI3L1 (chitinase 3 like 1)
- DLL1 (delta like canonical Notch ligand 1)
- GDNF (glial cell derived neurotrophic factor)
- CD40LG (CD40 ligand)
- DHCR7 (7-dehydrocholesterol reductase)
- FUT2 (fucosyltransferase 2 (H blood group))
- NLRC4 (NLR family CARD domain containing 4)
- HLA-DQB1 (major histocompatibility complex, class II, DQ beta 1)
- ADA2 (adenosine deaminase 2)
- IL2 (interleukin 2)
- NGFR (nerve growth factor receptor)
- HLA-B (major histocompatibility complex, class I, B)
- HP (haptoglobin)
- TLR4 (toll like receptor 4)
- IL23R (interleukin 23 receptor)
- TNF (tumor necrosis factor)
- TLR3 (toll like receptor 3)
- MFGE8 (milk fat globule EGF and factor V/VIII domain containing)
- CD40 (CD40 molecule)
- CCR5 (C-C motif chemokine receptor 5)
- MMP9 (matrix metallopeptidase 9)
- NOS3 (nitric oxide synthase 3)
- MMP2 (matrix metallopeptidase 2)
- CAT (catalase)
- IL1RN (interleukin 1 receptor antagonist)
- HS3ST6 (heparan sulfate-glucosamine 3-sulfotransferase 6)
- TGFB1 (transforming growth factor beta 1)
- HMGB1 (high mobility group box 1)
- SOD1 (superoxide dismutase 1)
- VDR (vitamin D receptor)
- STAT4 (signal transducer and activator of transcription 4)
- GSTM1 (glutathione S-transferase mu 1)
- PTPN22 (protein tyrosine phosphatase non-receptor type 22)
- TNFRSF1A (TNF receptor superfamily member 1A)
- PSTPIP1 (proline-serine-threonine phosphatase interacting protein 1)
- NOD2 (nucleotide binding oligomerization domain containing 2)
- CFB (complement factor B)
- SLC11A1 (solute carrier family 11 member 1)
- ELN (elastin)
- PLG (plasminogen)
- CPB2 (carboxypeptidase B2)
- IL17A (interleukin 17A)
- FCGR3A (Fc gamma receptor IIIa)
- MMP3 (matrix metallopeptidase 3)
- TIMP1 (TIMP metallopeptidase inhibitor 1)
- CSF2 (colony stimulating factor 2)
- FCGR2A (Fc gamma receptor IIa)
- KNG1 (kininogen 1)
- VEGFA (vascular endothelial growth factor A)
- SELP (selectin P)
- CCL2 (C-C motif chemokine ligand 2)
- MBL2 (mannose binding lectin 2)
- CYP1A1 (cytochrome P450 family 1 subfamily A member 1)
- NPPB (natriuretic peptide B)
- ADGRE2 (adhesion G protein-coupled receptor E2)
- BTNL2 (butyrophilin like 2)
- EDN1 (endothelin 1)
- FAS (Fas cell surface death receptor)
- CX3CL1 (C-X3-C motif chemokine ligand 1)
- F12 (coagulation factor XII)
- MLX (MAX dimerization protein MLX)
- ICAM1 (intercellular adhesion molecule 1)
- HSPA1A (heat shock protein family A (Hsp70) member 1A)
- NLRP3 (NLR family pyrin domain containing 3)
- MYOF (myoferlin)
- ADRB2 (adrenoceptor beta 2)
- F7 (coagulation factor VII)
- IL6 (interleukin 6)
- IKBKG (inhibitor of nuclear factor kappa B kinase regulatory subunit gamma)
- FLT1 (fms related receptor tyrosine kinase 1)
- IL10 (interleukin 10)
- ITGA2 (integrin subunit alpha 2)
- HMOX1 (heme oxygenase 1)
- CCR2 (C-C motif chemokine receptor 2)
- PON1 (paraoxonase 1)

Disease: vascular skin disease
Skin diseases affecting or involving the cutaneous blood vessels and generally manifested as inflammation, swelling, erythema, or necrosis in the affected area.
Identifier: DOID:9540
Synonyms: vascular skin diseases
Parent terms: is a vascular disease; is a skin disease
Child terms with annotated genes: Sneddon syndrome (1); Behcet's disease (62); temporal arteritis (21); Kawasaki disease (24); urticaria (21); angioedema (11); Takayasu's arteritis (8); pyoderma gangrenosum (3); polyarteritis nodosa (7)
